# nephrogenic mesenchyme morphogenesis (GO:0072134)

Organism: Rattus norvegicus
Source: miEAA, GO Annotations indirect mature

microRNAs (3):
rno-miR-146a-5p rno-miR-29a-3p rno-miR-30b-5p
